microRNA set: UDP-glucosyltransferase activity (GO:0035251)
Species: Homo sapiens
Database: miEAA, GO Annotations indirect mature

microRNAs (42):
hsa-miR-215-3p, hsa-miR-6885-5p, hsa-miR-340-5p, hsa-miR-3196, hsa-miR-504-3p, hsa-miR-663a, hsa-miR-6787-5p, hsa-miR-26b-5p, hsa-miR-192-5p, hsa-miR-183-5p, hsa-miR-3652, hsa-miR-5190, hsa-miR-4430, hsa-miR-6816-5p, hsa-miR-3150b-3p, hsa-miR-6879-3p, hsa-miR-3135b, hsa-miR-4784, hsa-miR-646, hsa-miR-216b-5p, hsa-miR-5698, hsa-miR-500b-3p, hsa-miR-155-5p, hsa-miR-1237-5p, hsa-miR-124-3p,
hsa-miR-491-3p, hsa-miR-3180-3p, hsa-miR-4488, hsa-miR-125b-2-3p, hsa-miR-6787-3p, hsa-miR-3664-5p, hsa-miR-1908-5p, hsa-miR-539-5p, hsa-miR-30a-5p, hsa-miR-216a-5p, hsa-miR-4697-5p, hsa-miR-6499-3p, hsa-miR-3180, hsa-miR-143-5p, hsa-miR-6773-3p, hsa-miR-122-5p, hsa-miR-328-5p
